PMC5178148 F2
Homo sapiens, Enrichr library PFOCR Pathways 2023

Study: PMC5178148
Set type: genes read from a pathway figure of a published paper
Resource: https://pfocr.wikipathways.org/

Genes (10):
- FOXL2 (forkhead box L2)
- FOXO1 (forkhead box O1)
- FOXO3 (forkhead box O3)
- GATA4 (GATA binding protein 4)
- PTEN (phosphatase and tensin homolog)
- SMAD3 (SMAD family member 3)
- TAFAZZIN (tafazzin, phospholipid-lysophospholipid transacylase)
- TGFBR1 (transforming growth factor beta receptor 1)
- TGFBR3 (transforming growth factor beta receptor 3)
- TRIB3 (tribbles pseudokinase 3)
